Organism: Canis lupus familiaris
Source: Gene Ontology annotations
Aspect: biological process
Evidence codes: IEA electronic annotation

Genes annotated directly: involved in, IEA (33):
- SFRP2 (secreted frizzled related protein 2)
- GJA5 (gap junction protein alpha 5)
- DVL2 (dishevelled segment polarity protein 2)
- PRICKLE1 (prickle planar cell polarity protein 1)
- NPY2R (neuropeptide Y receptor Y2)
- RYR1 (ryanodine receptor 1)
- TGFBR2 (transforming growth factor beta receptor 2)
- ISL1 (ISL LIM homeobox 1)
- HEY2 (hes related family bHLH transcription factor with YRPW motif 2)
- DVL1 (dishevelled segment polarity protein 1)
- HEYL (hes related family bHLH transcription factor with YRPW motif like)
- ZFPM2 (zinc finger protein, FOG family member 2)
- PLXND1 (plexin D1)
- TBX20 (T-box transcription factor 20)
- FOXH1 (forkhead box H1)
- BMPR1A (bone morphogenetic protein receptor type 1A)
- BMP4 (bone morphogenetic protein 4)
- NPY5R (neuropeptide Y receptor Y5)
- SOX17 (SRY-box transcription factor 17)
- NPY1R (neuropeptide Y receptor Y1)
- TBX2 (T-box transcription factor 2)
- BMPR2 (bone morphogenetic protein receptor type 2)
- SOX11 (SRY-box transcription factor 11)
- HAND2 (heart and neural crest derivatives expressed 2)
- NOTCH1 (notch receptor 1)
- SEMA3C (semaphorin 3C)
- ELN (elastin)
- TGFB2 (transforming growth factor beta 2)
- ZFPM1 (zinc finger protein, FOG family member 1)
- CTNNB1 (catenin beta 1)
- NIPBL (NIPBL cohesin loading factor)
- NOG (noggin)
- ILK (integrin linked kinase)

Further genes annotated to more specific terms (10):
- ENG (endoglin)
- JAG1 (jagged canonical Notch ligand 1)
- SMAD6 (SMAD family member 6)
- NRP2 (neuropilin 2)
- LOC609612 (folate receptor alpha)
- GATA6 (GATA binding protein 6)
- SMAD4 (SMAD family member 4)
- EDNRA (endothelin receptor type A)
- EDN1 (endothelin 1)
- FGF8 (fibroblast growth factor 8)

GO term: outflow tract morphogenesis
The process in which the anatomical structures of the outflow tract are generated and organized. The outflow tract is the portion of the heart through which blood flows into the arteries.
Identifier: GO:0003151
Parent terms: is a anatomical structure morphogenesis; part of heart morphogenesis
Child terms with annotated genes: outflow tract septum morphogenesis (16); cardiac neural crest cell development involved in outflow tract morphogenesis (5)
